Organism: Caenorhabditis elegans
Source: WormEnrichr library GO Biological Process AutoRIF Predicted zscore
Set type: genes predicted for the term from their co-expression with genes already linked to it

Genes (200):
moma-1, C35D10.17, etfb-1, Y105E8A.11, T27E9.2, mrps-2, prdx-6, F28B3.10, K05C4.2, mrpl-53, Y48E1C.4, ndua-12, har-1, trx-4, rpl-35, C47B2.9, C08F8.9, R05D3.6, fkb-5, C48B6.10, Y48A5A.3, Y39B6A.34, ndub-3, T20D3.6, mrpl-54,
mrpl-36, ucr-11, mrps-28, cyn-1, mrpl-55, nuaf-5, moag-4, rpl-27, mrpl-39, F54A3.5, mrpl-35, tald-1, F53F4.16, mrps-21, F09E5.3, rps-15A, Y95D11A.1, rpl-34, Y11D7A.10, Y39G8B.9, trap-3, cox-17, C53H9.3, rps-27, romo-1,
ugt-48, F58G6.7, rab-19, rpl-28, dnj-21, mpc-1, ufc-1, R186.8, tin-13, Y116A8C.27, ttr-35, rpl-31, mrpl-10, mrps-14, M04C9.1, fau-1, nduc-2, sec-61.B, F37F2.2, nssp-36, rpl-30, C25H3.14, F44E5.1, mrpl-23, nssp-79,
cpn-4, ndx-3, F44E2.9, immp-2, zig-12, F45H11.8, mrpl-12, rpl-23A.1, F45E12.5, coq-3, mrpl-41, mppa-1, taco-1, mrpl-50, C35B1.5, nduv-3, mif-2, rps-16, C25H3.18, K12H4.5, alkb-1, Y94H6A.12, pbo-1, Y47H10A.4, Y47G6A.22,
ZC262.5, Y82E9BR.14, dap-3, M03B6.1, nduf-6, Y54G9A.7, cox-6C, mrpl-16, prdx-3, ldh-1, cuc-1, rps-10, ndua-2, mpc-2, cyn-3, lpd-5, F15A4.5, ndua-7, Y50D7A.10, rpl-26, rpl-29, ndub-7, mai-2, C23G10.2, acbp-1,
T09A5.5, ndx-4, tba-4, rplp-2.1, F58G6.3, nfs-1, F49C5.11, rpl-36, R119.3, Y38F2AR.3, kdp-1, C18B2.3, rps-19, cox-18, C25H3.17, znf-593, rpl-23, gst-26, acbp-3, tomm-22, nduf-5, tbca-1, pfd-2, dpm-1, glrx-5,
C43E11.9, sec-61.G, mtss-1, ndab-1, W04C9.4, K07A1.10, mrpl-22, hrg-4, cri-3, rps-5, rps-24, cisd-3.2, mrpl-13, coa-1, ins-28, tag-280, F44A6.4, mrps-18.C, mrpl-32, asg-2, spds-1, M04C9.3, sdhd-1, mrpl-19, R07E4.3,
hpo-18, R102.2, C16A3.5, mrpl-21, chca-1, mrpl-4, cisd-1, K11D12.7, spp-23, mrpl-24, ndus-8, rplp-2.2, K11H12.1, C14B9.10, nlp-36, mrps-33, arx-5, rplp-1, Y116A8C.30, daf-31, mrps-12, F10E7.6, D1053.4, mrps-22, Y47G6A.21

Gene set: protein import into mitochondrial inner membrane (GO:0045039)
